Organism: Saccharomyces cerevisiae S288C
Source: Saccharomyces Genome Database phenotype annotations

Genes whose perturbation gives this phenotype (75):
- DLD2 (D-lactate dehydrogenase): overexpression, systematic mutation set, abrogates toxicity PMID:27693355
- KKQ8 (putative serine/threonine protein kinase KKQ8): overexpression, systematic mutation set, abrogates toxicity PMID:27693355
- APL2 (Apl2p): overexpression, systematic mutation set, abrogates toxicity PMID:27693355
- MSN2 (stress-responsive transcriptional activator MSN2): overexpression, classical genetics, N-terminally truncated, missing amino acids 1-48 PMID:20600383; overexpression, classical genetics, basal resistance increased relative to wildtype PMID:20855568
- UBC7 (E2 ubiquitin-conjugating protein UBC7): overexpression, classical genetics PMID:17090950
- RLI1 (Fe-S cluster-binding ribosome biosynthesis protein): overexpression, systematic mutation set, abrogates toxicity PMID:27693355
- LAP3 (bleomycin hydrolase): null, homozygous diploid, systematic mutation set PMID:17506111
- DOG1 (2-deoxyglucose-6-phosphatase): overexpression, classical genetics PMID:20600383
- SWR1 (chromatin-remodeling protein SWR1): overexpression, systematic mutation set, abrogates toxicity PMID:27693355
- TRM44 (tRNA (uracil) methyltransferase): overexpression, systematic mutation set, abrogates toxicity PMID:27693355
- PDR18 (ATP-binding cassette multidrug transporter PDR18): overexpression, classical genetics, reduced ethanol-induced plasma membrane permeabilization also observed PMID:22839110
- TPS1 (alpha,alpha-trehalose-phosphate synthase (UDP-forming) TPS1): overexpression, classical genetics, basal resistance increased relative to wildtype PMID:20855568
- SSK22 (mitogen-activated protein kinase kinase kinase SSK22): overexpression, systematic mutation set, abrogates toxicity PMID:27693355
- CYB5 (Cyb5p): null, systematic mutation set PMID:19054128
- EGO4 (Ego4p): overexpression, classical genetics PMID:27853904
- ATF2 (alcohol O-acetyltransferase): overexpression, systematic mutation set, abrogates toxicity PMID:27693355
- HAL1 (Hal1p): overexpression, classical genetics PMID:20600383
- UBC8 (E2 ubiquitin-conjugating protein UBC8): overexpression, classical genetics PMID:17090950
- RAD6 (E2 ubiquitin-conjugating protein RAD6): overexpression, classical genetics PMID:17090950
- MOT3 (Mot3p): overexpression, systematic mutation set, abrogates toxicity PMID:27693355
- YOR139C: null, systematic mutation set PMID:19054128
- MYO2 (myosin 2): overexpression, systematic mutation set, abrogates toxicity PMID:27693355
- SLS1 (Sls1p): overexpression, systematic mutation set, abrogates toxicity PMID:27693355
- RAD3 (TFIIH/NER complex ATP-dependent 5'-3' DNA helicase subunit RAD3): overexpression, systematic mutation set, abrogates toxicity PMID:27693355
- VPS34 (phosphatidylinositol 3-kinase VPS34): overexpression, systematic mutation set, abrogates toxicity PMID:27693355
- CYC8 (transcription regulator CYC8): null, classical genetics, increased survival of the null mutant compared to wt cells where survival is reduced by 20% PMID:37566621
- ADY2 (Ady2p): null, classical genetics PMID:28606754
- SFL1 (Sfl1p): null, systematic mutation set PMID:19054128
- INO1 (inositol-3-phosphate synthase INO1): overexpression, classical genetics PMID:20600383
- SIP1 (Sip1p): overexpression, classical genetics PMID:32571355
- MNS1 (mannosyl-oligosaccharide 1,2-alpha-mannosidase): overexpression, systematic mutation set, abrogates toxicity PMID:27693355
- SPT15 (TATA-binding protein): overexpression, classical genetics, increased ethanol tolerance shared by multiple independent alleles of SPT15 PMID:21437883; unspecified, classical genetics PMID:21437883
- SSD1 (mRNA-binding translational repressor SSD1): overexpression, classical genetics PMID:22380741; null, classical genetics PMID:22443114; overexpression, systematic mutation set, abrogates toxicity PMID:27693355
- UBC11 (putative E2 ubiquitin-protein ligase UBC11): overexpression, classical genetics PMID:17090950
- PPR1 (Ppr1p): overexpression, systematic mutation set, abrogates toxicity PMID:27693355
- ALT2 (alanine transaminase ALT2): overexpression, systematic mutation set, abrogates toxicity PMID:27693355
- RCK1 (putative serine/threonine protein kinase RCK1): overexpression, systematic mutation set, abrogates toxicity PMID:27693355
- ATG7 (Atg7p): overexpression, systematic mutation set, abrogates toxicity PMID:27693355
- RTC3 (Rtc3p): overexpression, classical genetics PMID:19217680
- TDA9 (Tda9p): overexpression, systematic mutation set, abrogates toxicity PMID:27693355
- APE1 (metalloaminopeptidase APE1): overexpression, systematic mutation set, abrogates toxicity PMID:27693355
- ELO1 (fatty acid elongase ELO1): overexpression, classical genetics, basal resistance increased relative to wildtype PMID:20855568
- YDL114W (short-chain dehydrogenase/reductase): overexpression, systematic mutation set, abrogates toxicity PMID:27693355
- RSA3 (Rsa3p): overexpression, classical genetics PMID:22093065
- UBC5 (E2 ubiquitin-conjugating protein UBC5): overexpression, classical genetics PMID:17090950
- UBC1 (E2 ubiquitin-conjugating protein UBC1): overexpression, classical genetics PMID:17090950
- MSN4 (stress-responsive transcriptional activator MSN4): reduction of function, classical genetics PMID:30507007
- RSC1 (RSC subunit protein RSC1): null, homozygous diploid, YPD | normal (30°C) PMID:31618673
- MIG3 (Mig3p): overexpression, classical genetics PMID:23275883
- JID1 (Jid1p): overexpression, systematic mutation set, abrogates toxicity PMID:27693355
- MIN6 (Min6p): overexpression, systematic mutation set, abrogates toxicity PMID:27693355
- ALD4 (aldehyde dehydrogenase (NADP(+)) ALD4): overexpression, classical genetics, slight increase in tolerance to 8% ethanol relative to wt PMID:39462103
- PDE2 (3',5'-cyclic-nucleotide phosphodiesterase PDE2): overexpression, classical genetics PMID:22380741
- PMA1 (H(+)-exporting P2-type ATPase PMA1): overexpression, classical genetics PMID:27730338
- ACE2 (DNA-binding transcription factor ACE2): null, homozygous diploid, YPD | normal (30°C) PMID:31618673
- SAC3 (Sac3p): overexpression, systematic mutation set, abrogates toxicity PMID:27693355
- RCN1 (Rcn1p): overexpression, classical genetics PMID:22093065
- RPN11 (proteasome regulatory particle lid subunit RPN11): overexpression, classical genetics PMID:17387467
- TAX4 (Tax4p): overexpression, systematic mutation set, abrogates toxicity PMID:27693355
- OLE1 (stearoyl-CoA 9-desaturase): overexpression, classical genetics, viability increased by about 20-30% PMID:21063748
- CMR2 (Cmr2p): overexpression, systematic mutation set, abrogates toxicity PMID:27693355
- NDJ1 (Ndj1p): overexpression, systematic mutation set, abrogates toxicity PMID:27693355
- MDH3 (malate dehydrogenase MDH3): overexpression, systematic mutation set, abrogates toxicity PMID:27693355
- TPS3 (trehalose 6-phosphate synthase/phosphatase complex subunit): overexpression, systematic mutation set, abrogates toxicity PMID:27693355
- OPI1 (transcriptional regulator OPI1): null, homozygous diploid PMID:19812714
- URA7 (CTP synthase URA7): null, homozygous diploid, systematic mutation set PMID:17506111
- SNF1 (AMP-activated serine/threonine-protein kinase catalytic subunit SNF1): overexpression, classical genetics PMID:32571355
- UBC12 (NEDD8-conjugating protein UBC12): overexpression, classical genetics PMID:17090950
- MAP2 (methionine aminopeptidase): overexpression, classical genetics PMID:22093065
- EDE1 (Ede1p): overexpression, classical genetics, basal resistance increased relative to wildtype PMID:20855568
- ZNF1 (DNA-binding domain containing protein): overexpression, classical genetics, better growth and higher survival rate compared to wt PMID:34105981
- ARR1 (Arr1p): overexpression, systematic mutation set, abrogates toxicity PMID:27693355
- UTH1 (SUN family protein UTH1): null, classical genetics PMID:22443114
- UBC6 (E2 ubiquitin-conjugating protein UBC6): overexpression, classical genetics PMID:17090950
- HSP26 (chaperone protein HSP26): overexpression, classical genetics PMID:19217680

Phenotype: resistance to chemicals: increased (ethanol)
Parent terms: is a resistance to chemicals: increased
